Relations of Homo sapiens RDH5 in MSigDB transcription factor motif sets, through Pathway Commons

RDH5 has its expression controlled by NFE2L2; RUNX1; RUNX2; ZBTB18.